Organism: Homo sapiens
Source: Enrichr library Rummagene kinases
Set type: gene sets mined from supplementary tables of open-access papers
Resource: https://rummagene.com/

Genes (152):
ADGRB3, NRXN3, GRM7, EPHA7, CNTN5, TGFBR3, DCC, RTN4RL1, SRGAP3, GSK3B, ARHGAP15, NTM, CASK, CDH4, TENM1, EPHB1, PLCG2, PPP3CA, GRIK2, CNTN6, PLCH1, PPP2R5E, LSAMP, MDGA2, CLSTN2,
CADM1, KIRREL3, CRB1, ADGRG6, PLCXD3, GABRB2, MAGI2, TOM1L2, PTPRN2, GPC4, VWC2L, HTR2A, CACNG4, ADGRL3, PTPRK, GPC3, GRIK3, EGFR, GSG1L, GRIK4, ERBB4, CRADD, MAGI3, GABRG3, EPHB2,
GNAQ, PDE4D, CDH2, GABRB1, EPHA3, OPHN1, SHISA6, DLC1, GRM8, ALCAM, GPC5, GRIK1, NEGR1, NCAM2, PHLPP1, NR3C2, PPP1R1C, KCNH1, ARHGAP24, MAGI1, HCRTR2, ARHGAP10, GRIA3, RIT2, TMEM108,
NTRK3, UNC5C, GABRA2, PTPRD, IL1RAPL2, GPC6, UNC5D, KCNJ6, GPR176, MAP1B, GRIA1, KALRN, ARHGAP31, PRKCB, EPHA4, IGSF21, CNTN3, PCDH17, RIMS2, GRM5, CELSR1, GPM6A, CACNA1C, CACNG3, GRID2,
CHN1, CACNG2, GRIA4, NCAM1, ADRA1A, DISC1, PTPRM, NLGN1, NRXN1, ADRA1B, CHN2, SYT1, PRKG1, PRKN, EPHA5, PRKCE, GRM1, NRG1, PDE7B, GNAI1, USH2A, NPSR1, HTR2C, CDH13, SLC16A7,
STIM1, IGF1R, RAPGEF1, VWC2, ARHGAP22, GPR39, NTRK2, BCR, GFRA1, GRIA2, EPHA6, SRGAP1, IL1RAPL1, CDH8, STIM2, NRG3, DNM3, GRM3, DGKB, SDK1, RERG, KCNJ3, ESR1, PRKCZ, ADGRL4,
TSHZ3, PRKCA

Gene list: PMC7259759-pone.0233978.s007.xlsx-153 genes-AAK1 AAK1
Study: PMC7259759
